Structure: vascular plexus
Species: Mus musculus
Database: Alliance of Genome Resources curated wild-type expression
Identifier: EMAPA:35904
Parent terms: is a vascular element
Child terms with annotated genes: hyaloid vascular plexus (54); coronary vascular plexus (6); perineural vascular plexus (4); venous plexus (2)
Aspect: anatomical structure

Genes expressed here (22):
- Ephb1 (Eph receptor B1): (TS15, immunohistochemistry) PMID:23649798; (TS21, immunohistochemistry) PMID:23649798
- Or52e19b (olfactory receptor family 52 subfamily E member 19B): (TS20, immunohistochemistry) PMID:26116001
- Cdh5 (cadherin 5): (TS15, RNA in situ) PMID:8555485; (TS19, RNA in situ) PMID:8555485; 1 more
- Ephb4 (Eph receptor B4): (TS21, knock-in reporter) PMID:23649798
- Rmst (rhabdomyosarcoma 2 associated transcript (non-coding RNA)): (TS17, RNA in situ) PMID:20062813
- Kit (Kit proto-oncogene receptor tyrosine kinase): (TS15, immunohistochemistry) PMID:27389484; (TS16, immunohistochemistry) PMID:27389484; 1 more
- Kdr (kinase insert domain protein receptor): (TS20, RNA in situ) PMID:8356051
- Mmrn1 (multimerin 1): (TS15, RNA in situ) PMID:14996434
- Vwf (Von Willebrand factor): (TS19, immunohistochemistry) PMID:21172336
- Cd34 (CD34 antigen): (TS15, immunohistochemistry) PMID:7528578; (TS14, immunohistochemistry) PMID:7528578
- Tek (TEK receptor tyrosine kinase): (TS20, RNA in situ) PMID:7589891
- Procr (protein C receptor, endothelial): (TS17, knock-in reporter) PMID:35587592
- Pecam1 (platelet/endothelial cell adhesion molecule 1): (TS13, immunohistochemistry) PMID:11062473; (TS20, immunohistochemistry) PMID:40332505; 10 more
- Kcne3 (potassium voltage-gated channel, Isk-related subfamily, gene 3): (TS28, knock-in reporter) PMID:31754927
- Notch4 (notch 4): (TS17, RNA in situ) PMID:9189758
- Runx1 (runt related transcription factor 1): (TS15, immunohistochemistry) PMID:27389484; (TS16, immunohistochemistry) PMID:27389484; 1 more
- Hlx (H2.0-like homeobox): (TS20, RNA in situ) PMID:24764455; (TS17, RNA in situ) PMID:24764455
- Cspg4 (chondroitin sulfate proteoglycan 4): (TS19, immunohistochemistry) PMID:40332505
- Emilin2 (elastin microfibril interfacer 2): (TS17, RNA in situ) PMID:14996434
- Pald1 (phosphatase domain containing, paladin 1): (TS17, knock-in reporter) PMID:22354871
- Lyn (Lyn proto-oncogene, Src family tyrosine kinase): (TS20, RNA in situ) PMID:7589891
- Mmp17 (matrix metallopeptidase 17): (TS13, knock-in reporter) PMID:28926609

Further genes annotated to more specific terms (56):
Des Id1 Ccn2 Dkk1 Cdkn1c F11r Mtus1 Emcn Foxc1 Lamc3 Itga4 Cdkn2a Has3 Fn1 Bsg Notch1 Angpt2 Adamts9 Tmsb4x Tbx1 Has1 Fbn2 Wnt7a Dkk3 Itgb1
Sema3a Serpinh1 Gpsm2 B3glct Has2 Nrp1 Pdgfrb Ociad1 Wt1 Plxna1 Lamc1 Dkk2 Col4a1 Lyve1 Scube3 Wnt7b Aoc3 Pdlim7 Notch2 Zfp354c Ano1 Id3 Pofut2 Plvap Wnt8b
Ano6 Sox17 Wnt8a Wnt5a Wnt5b Palmd
